Compound: ELND006
Species: Homo sapiens
Database: Probes & Drugs

Targets (6):
- APH1A (aph-1A gamma-secretase subunit): biochemical pActivity 8.82; cellular pActivity 8.88
- APH1B (aph-1B gamma-secretase subunit): biochemical pActivity 8.82; cellular pActivity 8.88
- NCSTN (nicastrin): biochemical pActivity 8.82; cellular pActivity 8.88
- PSEN1 (presenilin 1): inhibitor; biochemical pActivity 9.47
- PSEN2 (presenilin 2): biochemical pActivity 8.82; cellular pActivity 8.88
- PSENEN (presenilin enhancer, gamma-secretase subunit): biochemical pActivity 8.82; cellular pActivity 8.88
